Transcription factor: TERF2 (telomeric repeat binding factor 2)
Species: Homo sapiens
Database: ChEA3 tissue library, muscle
Content: genes co-expressed with the factor in samples of this tissue

Co-expressed genes (300):
ABLIM2, YBX3, SGF29, MTMR14, GAL3ST1, CRACDL, RAD23A, TJAP1, KRI1, MAP7D1, MYH14, EIF1, ILKAP, RP11-343C2.11, KHK, DNTTIP1, NT5C3AP1, GMPR, CD79B, ZAP70, RASAL3, TRIM63, BDP1P, AC073109.2, RP11-497J7.2,
MACO1, RP3-369A17.6, CCDC47, AURKC, DMAP1, PARD6A, OPTN, EIF4G1, AC008074.1, BLVRB, LIX1L, CCDC124, TRIP10, RRP12, FCN3, PARP6, TYROBP, LENG1, UBE2M, AC002985.3, DNAJA3, HLA-DOB, EIF2B4, PRRG2, TFEB,
CDK5RAP1, RNF123, RTN2, KIF17, NOS2, DEPDC5, FHL3, ELL3, NOC4L, CAMK2B, SNX15, SPAG7, TDRKH, SLC2A4, TIMM50, MRPS15, RP11-793H13.10, SAFB, RP11-468E2.4, MAST2, FXR2, ZFP91-CNTF, CAP2, ZKSCAN8P1, TACC2,
TOM1, TUT1, NUP88, GPS1, CAST, CFAP61, RNF214, HAGH, WHAMM, SOX13, HCST, MYF6, ZFP2, RPAP1, BEND7, PNPLA7, SH3GL1P3, RILPL1, NFYC, PMF1-BGLAP, NFIC, RANBP10, MROH8, SLC25A33, CHAF1B,
BAG3, TUBGCP4, GGTA1P, SLC25A42, EIF2B3, COX7A1, DCAF6, GGA3, DHRS11, PRUNE1, POLL, TRAP1, ZNF335, C19orf47, RFX1, RAP1A, TCEA3, UQCRC1, LGI4, PCIF1, TNNT1, CHURC1-FNTB, IFT54, SLC6A13, FANCE,
GPHN, SNHG28, KANK3, GKAP1, MTRR, HEXIM2, EXOSC5, RP11-15K19.2, MUTYH, HMCES, WDTC1, EEPD1, CAMTA2, MAPKAPK3, PACSIN3, ACTN2, ADCY2, DTX2P1, WBP2, PHF7, PRKN, RERE, KLC2, ERAL1, KAT8,
GGA1, TRAPPC12, LRRC23, SPTBN4, MLXIP, MEF2D, STAT5B, MED24, PDK2, ZHX1-C8orf76, FHOD1, RPTOR, SYMPK, FAF1, TSNARE1, DGLUCY, TSC2, RNF167, CHERP, SLN, TIMM44, NOM1, GAMT, RNPEPL1, KIF1C,
MARK4, UPF2, ZNF76, SEMA4D, TRPT1, CTCF, PNPLA4, EPN1, FOLR2, TNNI2, DYM, ATP5MF-PTCD1, ECSIT, POLR3E, SHMT1, ACO2, P2RX5, CYP2T1P, LOC102724594, DDX51, MRPS22, KAT5, RPUSD4, MRM3, THOC5,
SOBP, STK25, AMPD1, SHLD1, CBFA2T3, R3HDM1, PPP6R2, PATL1, NOSTRIN, CHRNB1, RORC, PNPO, POLRMT, IFRD2, BCKDHA, PELP1, PPP1R3F, CORO6, MYRIP, OGDH, CEP63, PGPEP1L, BRME1, NECAB3, MAOB,
USP19, RTF1, ART5, DNM2, RETREG1, TMEM94, PPP2R2A, TMEM161A, MTND6P8, TNNT3, CSDE1, MSL3, C2CD2L, THRAP3, CACNG6, RBFOX1, CYYR1, ADSS1, GID4, JPH1, ALDH1L1, CAND2, SLC2A8, POLM, RPS6KL1,
RP11-814M22.2, GIMAP4, CCDC9, KDM1B, KLHL30, RP11-1267H10.3, NAA80, MAPKAPK2, ARPC4-TTLL3, NRF1, ZCWPW2, IPO13, DCAF5, INTS11, MYO3A, IRX6, NUBP1, NPLOC4, ECH1, SLC29A2, CLTCL1, CASC3, HIF1AN, AKAP8, CFAP46,
TRMT1L, RYR1, DYRK1B, CLUH, FBXO42, OCEL1, CAPN14, CBLL1, RPH3A, SMYD4, UQCC1, RP11-390C19.1, UBE4B, ARRDC2, NMNAT3, RP11-1396O13.15, U2AF1L4, FBRSL1, UBOX5, GTF2IRD1, PTGR2, RBM17, FHL1, PFKM, UBE2F
